microRNA set: SNX27
Species: Homo sapiens
Database: miEAA, NPInter mature

microRNAs (9):
hsa-miR-149-3p, hsa-miR-29a-3p, hsa-miR-4284, hsa-miR-4310, hsa-miR-507, hsa-miR-557, hsa-miR-592, hsa-miR-664a-3p, hsa-miR-891b
